# estrogen biosynthetic process

Organism: Homo sapiens
Source: Harmonizome dataset GO Biological Process Annotations 2025
Set type: biological process
Association: gene-biological process associations from curated gene annotations
Measurement: association by literature curation

The chemical reactions and pathways resulting in the formation of estrogens, C18 steroid hormones that can stimulate the development of female sexual characteristics. Also found in plants. (Gene Ontology, GO_0006703)

Genes (8):
- HSD3B1 (hydroxy-delta-5-steroid dehydrogenase, 3 beta- and steroid delta-isomerase 1)
- HSD17B2 (hydroxysteroid 17-beta dehydrogenase 2)
- CYP19A1 (cytochrome P450 family 19 subfamily A member 1)
- AKR1B15 (aldo-keto reductase family 1 member B15)
- HSD17B8 (hydroxysteroid 17-beta dehydrogenase 8)
- HSD17B11 (hydroxysteroid 17-beta dehydrogenase 11)
- HSD17B7 (hydroxysteroid 17-beta dehydrogenase 7)
- HSD17B1 (hydroxysteroid 17-beta dehydrogenase 1)

Link: http://amigo.geneontology.org/amigo/term/GO:0006703
